Bone Resorption in Hyperparathyroidism
Homo sapiens, Enrichr library Elsevier Pathway Collection

Set type: genes taking part in a curated pathway
Resource: http://www.transgene.ru/disease-pathways/

Genes (23):
PTH, WNT3A, SMAD4, SMAD5, MYC, GNAS, PTH1R, E2F1, BMP2, FRAT1, TNFSF11, DVL1, BMPR2, GSK3B, LRP5, ATF4, BMPR1A, SMAD1, RUNX2, AXIN1, CREB1, LRP6, CTNNB1
